Relations of Homo sapiens MRGPRX2 in curated interaction databases, through Pathway Commons

MRGPRX2 interacts with CORT (HPRD) [PMID 12915402].